Lymphoma_Rimsza08_37genes
Homo sapiens, GeneSigDB

Table 1. Prognostic genes identified in prior studies of CHOP-treated patients assessed using ArrayPlate

Tissue: Lymphoma
Study organism: Human
Platform: Custom cDNA Array
Source paper: PMID 18544678, Table11

Genes (37):
ZNF212, HTR2B, FN1, BCL2, COL3A1, PRKCG, SOD2, DRP2, GCSAM, ACTN1, PDE4B, LMO2, CRLS1, MAP1B, CCND2, PRKCB, NR4A3, HLA-DRB1, TLE1, BCL6, HLA-DPA1, OVGP1, B4GALT1, CCN2, MYC,
BMP6, PIEZO1, CCL3, PDCD4, CAT, PLAU, TBP, HLA-DQA1, HLA-DRA, NPM3, SERPINA9, SLC25A13
